HumanCyc Pathways
Organism: Homo sapiens
Source: Harmonizome
Sets of proteins participating in pathways from HumanCyc

## lipoxin biosynthesis
The chemical reactions and pathways resulting in the formation of a lipoxin. A lipoxin is a non-classic eicosanoid and signalling molecule that has four conjugated double bonds and is derived from arachidonic acid. (Gene Ontology, GO_2001301)
Genes: ALOX12, ALOX15, ALOX5

## putrescine biosynthesis I
Genes: ODC1

## dermatan sulfate biosynthesis (late stages)
Genes: CHST14, CHST15, DSE, UST

## L-carnitine biosynthesis
Genes: ALDH9A1, BBOX1, TMLHE

## 4-hydroxyproline degradation
The chemical reactions and pathways resulting in the breakdown of 4-hydroxyproline, C5H9NO3, a derivative of the amino acid proline. (Gene Ontology, GO_0019470)
Genes: ALDH4A1, GOT2, HOGA1, PRODH2

## (S)-reticuline biosynthesis
The chemical reactions and pathways resulting in the formation of (S)-reticuline. (Gene Ontology, GO_1901012)
Genes: TYR

## methionine degradation
The chemical reactions and pathways resulting in the breakdown of methionine (2-amino-4-(methylthio)butanoic acid), a sulfur-containing, essential amino acid found in peptide linkage in proteins. (Gene Ontology, GO_0009087)
Genes: AHCY, MAT1A, MAT2A, MAT2B

## NAD biosynthesis from 2-amino-3-carboxymuconate semialdehyde
Genes: NADSYN1, NMNAT1, NMNAT2, NMNAT3, QPRT

## malate-aspartate shuttle
The process of transferring reducing equivalents from the cytosol into the mitochondria; NADH is used to synthesise malate in the cytosol; this compound is then transported into the mitochondria where it is converted to oxaloacetate using NADH, the oxaloacetate reacts with gluamate to form aspartate, and the aspartate then returns to the cytosol to complete the cycle. (Gene Ontology, GO_0043490)
Genes: GOT1, GOT2, MDH1, MDH2

## adenine and adenosine salvage II
Genes: ADK

## α-tocopherol degradation
Genes: CYP4F2

## progesterone biosynthesis
The chemical reactions and pathways resulting in the formation of progesterone, a steroid hormone produced in the ovary which prepares and maintains the uterus for pregnancy. Also found in plants. (Gene Ontology, GO_0006701)
Genes: HSD3B1, HSD3B2

## uracil degradation
The chemical reactions and pathways resulting in the breakdown of uracil, 2,4-dioxopyrimidine, one of the pyrimidine bases occurring in RNA, but not in DNA. (Gene Ontology, GO_0006212)
Genes: DPYD, DPYS, UPB1

## trans, trans-farnesyl diphosphate biosynthesis
Genes: FDPS, GGPS1, IDI1, IDI2

## myo-inositol de novo biosynthesis
Genes: IMPA1, IMPA2, ISYNA1

## CMP-N-acetylneuraminate biosynthesis I (eukaryotes)
Genes: CMAS, GNE, NANP, NANS

## proline degradation
The chemical reactions and pathways resulting in the breakdown of proline (pyrrolidine-2-carboxylic acid), a chiral, cyclic, nonessential alpha-amino acid found in peptide linkage in proteins. (Gene Ontology, GO_0006562)
Genes: ALDH4A1, PRODH

## lactate fermentation (reoxidation of cytosolic NADH)
Genes: LDHA, LDHB, LDHC

## 4-hydroxybenzoate biosynthesis
Genes: TAT

## lysine degradation II (pipecolate pathway)
Genes: AADAT, ALDH7A1, CRYM, DHTKD1, PIPOX, PYCR1

## UDP-D-xylose and UDP-D-glucuronate biosynthesis
Genes: UGDH, UXS1

## protein citrullination
The hydrolysis of peptidyl-arginine to form peptidyl-citrulline. (Gene Ontology, GO_0018101)
Genes: PADI1, PADI2, PADI3, PADI4, PADI6

## D-glucuronate degradation
The chemical reactions and pathways resulting in the breakdown of D-glucuronate, the D-enantiomer of glucuronate. (Gene Ontology, GO_0042840)
Genes: CRYL1, DCXR

## D-galactose degradation V (Leloir pathway)
Genes: GALE, GALK1, GALM, GALT, PGM1, PGM2

## molybdenum cofactor biosynthesis
Genes: GPHN, MOCS2, MOCS3, NFS1

## S-adenosyl-L-methionine biosynthesis
Genes: MAT1A, MAT2A, MAT2B

## dopamine degradation
The chemical reactions and pathways resulting in the breakdown of dopamine, a catecholamine neurotransmitter and a metabolic precursor of noradrenaline and adrenaline. (Gene Ontology, GO_0042420)
Genes: ALDH3A2, COMT, MAOA, MAOB

## glycine biosynthesis
The chemical reactions and pathways resulting in the formation of glycine, aminoethanoic acid. (Gene Ontology, GO_0006545)
Genes: AGXT, AGXT2

## choline degradation
The chemical reactions and pathways resulting in the breakdown of choline (2-hydroxyethyltrimethylammonium), an amino alcohol that occurs widely in living organisms as a constituent of certain types of phospholipids and in the neurotransmitter acetylcholine. (Gene Ontology, GO_0042426)
Genes: ALDH7A1, CHDH

## fatty acid α-oxidation III
Genes: ALDH3A2, FA2H, HACL1

